Gene set: Dementia, Vascular
Species: Homo sapiens
Database: Harmonizome dataset HuGE Navigator Gene-Phenotype Associations
Set type: phenotype
Association: gene-phenotype associations by automated GWAS curation
Measurement: genetic association by text-mining

Genes (51):
LIF, KLK1, SERPINE1, PON1, TNFSF14, CAMTA1, ACT, PON2, KL, MTHFR, PRNP, TGFB1, APP, MMP9, ICAM1, SYK, IL1B, SLC6A4, IL1A, ACE, GSTO1, APOE, AGTR1, NAT2, CALHM1,
MMP1, GCLM, IGF1R, PHLDB2, AGT, GRN, SLC19A1, ESR2, AR, ATXN1, CETP, CST3, NINJ2, PSEN1, MAPT, VEGFA, RPGRIP1L, TNF, TCF7L2, CHRFAM7A, SREBF2, CTSD, IL6, LRPAP1, MMP3,
ESR1
